ATP-dependent microtubule motor activity, minus-end-directed (GO:0008569)
Drosophila melanogaster, FlyEnrichr library GO Molecular Function 2018

Set type: genes annotated to a Gene Ontology molecular function

Genes (17):
sac, kl-3, Dhc36C, Dhc98D, Dhc1, Dhc16F, CG3339, spn-F, ncd, btv, Kif3C, Dhc62B, Dhc93AB, kl-2, Dhc64C, Dnah3, CG3769
